Gene list: regulation of B cell apoptotic process
Species: Homo sapiens
Database: Harmonizome dataset GO Biological Process Annotations 2023
Description: Any process that modulates the frequency, rate, or extent of B cell apoptotic process. (Gene Ontology, GO_0002902)
Link: http://amigo.geneontology.org/amigo/term/GO_0002902
Set type: biological process
Association: gene-biological process associations from curated gene annotations
Measurement: association by literature curation

Genes (11):
- AURKB (aurora kinase B)
- BCL6 (BCL6 transcription repressor)
- BTK (Bruton tyrosine kinase)
- FNIP1 (folliculin interacting protein 1)
- FOXP1 (forkhead box P1)
- IL10 (interleukin 10)
- IL2 (interleukin 2)
- IRS2 (insulin receptor substrate 2)
- LYN (LYN proto-oncogene, Src family tyrosine kinase)
- NOC2L (NOC2 like nucleolar associated transcriptional repressor)
- ORMDL3 (ORMDL sphingolipid biosynthesis regulator 3)
